Organism: Homo sapiens
Source: miEAA, NPInter mature

microRNAs (5):
hsa-miR-320b, hsa-miR-320c, hsa-miR-320d, hsa-miR-4429, hsa-miR-488-3p

microRNA set: NONHSAG052627
